Organism: Homo sapiens
Source: Enrichr library PFOCR Pathways 2023
Set type: genes read from a pathway figure of a published paper
Resource: https://pfocr.wikipathways.org/

Genes (13):
JAK1, IFNAR1, STAT6, MAK, RAC1, STAT2, STAT1, RAF1, STAT3, IRF9, IFNAR2, TYK2, STAT4

Set: PMC7330701 F4
Study: PMC7330701
